Compound: GW583373A
Species: Homo sapiens
Database: DSigDB
Evidence: kinase inhibitor profiling, GSK panel

Targets (1):
- EGFR (epidermal growth factor receptor): 5.56% of control activity at 1uM; 8.88% of control activity at 1uM
